Organism: Homo sapiens
Source: Harmonizome dataset Phosphosite Textmining Biological Term Annotations
Set type: biological term
Association: protein-biological term associations by occurrence of biological term in abstracts of publications describing phosphosite on protein
Measurement: association by text-mining

Genes (51):
ATM AURKB AURKC BIRC5 BORA BRAF BUB1 BUB1B CDCA8 CDK1 CENPA CENPE CENPT CENPU CHEK1 CHEK2 CLASP2 CLIP1 DCTN6 DIAPH2 DSN1 DVL2 DYNC1I2 ERCC6L ESPL1
H2AC13 H3C1 INCENP KIF2C KNL1 MAD1L1 MAD2L1 MAPT NDC80 PINX1 PLK1 PPP1R12A PRC1 PRKAA1 PRKDC RAF1 SGO1 SMC1A SPAG5 SUGT1 TACC3 TEX14 TP53 TTK XPO1
ZWINT

Gene list: kinetochores
